Organism: Homo sapiens
Source: CellMarker 2.0
Tissue: Skin
Condition: normal

Marker genes (15):
- CD1A (CD1a molecule): experiment (PMID 34707088)
- F13A1 (coagulation factor XIII A chain): experiment (PMID 34042322)
- MS4A4A (membrane spanning 4-domains A4A): experiment (PMID 34042322)
- FUT4 (fucosyltransferase 4): reported as CD15; experiment (PMID 32344053)
- CD14 (CD14 molecule): experiment (PMID 33846309, 34042322); review (PMID 30953037)
- ATP1B1 (ATPase Na+/K+ transporting subunit beta 1): experiment (PMID 34707088)
- CD68 (CD68 molecule): experiment (PMID 32763913, 34707088, 35003119, 35013182)
- CXCR4 (C-X-C motif chemokine receptor 4): experiment (PMID 32763913)
- AIF1 (allograft inflammatory factor 1): review (PMID 30953037)
- FCGR3A (Fc gamma receptor IIIa): experiment (PMID 34042322)
- C5AR1 (complement C5a receptor 1): reported as CD88; experiment (PMID 34279540)
- CD1C (CD1c molecule): experiment (PMID 34707088)
- CCL2 (C-C motif chemokine ligand 2): experiment (PMID 34042322)
- ALF1: experiment (PMID 35464471)
- CD163 (CD163 molecule): experiment (PMID 32841223, 34042322); review (PMID 30953037)

Cell type: Macrophage, Skin
Cell Ontology: CL:0000235
Papers: Involvement of the myeloid cell compartment in fibrogenesis and systemic sclerosis. Nature reviews. Rheumatology 2019 (PMID 30953037) | Single-cell transcriptomics combined with interstitial fluid proteomics defines cell type-specific immune regulation in atopic dermatitis. The Journal of allergy and clinical immunology 2020 (PMID 32344053) | Integrated Skin Transcriptomics and Serum Multiplex Assays Reveal Novel Mechanisms of Wound Healing in Diabetic Foot Ulcers. Diabetes 2020 (PMID 32763913) | Immunopathogenesis of hidradenitis suppurativa and response to anti-TNF-α therapy. JCI insight 2020 (PMID 32841223) | Human anogenital monocyte-derived dendritic cells and langerin+cDC2 are major HIV target cells. Nature communications 2021 (PMID 33846309) | Expansion of Fcγ Receptor IIIa-Positive Macrophages, Ficolin 1-Positive Monocyte-Derived Dendritic Cells, and Plasmacytoid Dendritic Cells Associated With Severe Skin Disease in Systemic Sclerosis. Arthritis & rheumatology (Hoboken, N.J.) 2021 (PMID 34042322) | Single-cell analysis of human skin identifies CD14+ type 3 dendritic cells co-producing IL1B and IL23A in psoriasis. The Journal of experimental medicine 2021 (PMID 34279540) | Inhibition of keratinocyte ferroptosis suppresses psoriatic inflammation. Cell death & disease 2021 (PMID 34707088)
